Organism: Sus scrofa
Source: Gene Ontology annotations
Aspect: cellular component
Evidence codes: IEA electronic annotation; ISS sequence or structural similarity

Genes annotated directly (2):
- RHO (rhodopsin): located in, ISS; IEA
- SPTBN5 (spectrin beta, non-erythrocytic 5): located in, IEA

Further genes annotated to more specific terms (4):
- PDE6A (phosphodiesterase 6A)
- PDE6B (phosphodiesterase 6B)
- PDE6C (phosphodiesterase 6C)
- PDE6H (phosphodiesterase 6H)

GO term: photoreceptor disc membrane
Stack of disc membranes located inside a photoreceptor outer segment, and containing densely packed molecules of photoreceptor proteins that traverse the lipid bilayer. Disc membranes arise as evaginations of the ciliary membrane during the development of the outer segment and may or may not remain contiguous with the ciliary membrane.
Identifier: GO:0097381
Parent terms: is a organelle membrane; part of photoreceptor outer segment
Child terms with annotated genes: cone photoreceptor disc membrane (2); rod photoreceptor disc membrane (3)
